Organism: Mus musculus
Source: Alliance of Genome Resources disease annotations
Evidence codes: IEA electronic annotation

Associated genes (2):
- AK157302 (cDNA sequence AK157302): implicated via orthology, IEA based on ISCA1 (Hsa)
- Isca1 (iron-sulfur cluster assembly 1): implicated via orthology, IEA based on ISCA1 (Hsa)

Disease: multiple mitochondrial dysfunctions syndrome 5
A multiple mitochondrial dysfunctions syndrome that is characterized by progressive neurologic deterioration beginning in early infancy, with affected individuals having no psychomotor development and early-onset seizures with neurologic decline and spasticity, and has material basis in autosomal recessive inheritance of homozygous mutation in the iron-sulfur cluster assembly 1 gene on chromosome 9q21.
Identifier: DOID:0080274
Synonyms: MMDS5
Parent terms: is a autosomal recessive disease; is a multiple mitochondrial dysfunctions syndrome
